Gene list: ECTODERMAL DYSPLASIA 10A, HYPOHIDROTIC/HAIR/NAIL TYPE, AUTOSOMAL DOMINANT
Species: Homo sapiens
Database: Enrichr library DisGeNET
Set type: genes associated with a disease
Resource: https://www.disgenet.org

Genes (13):
CD38, EDA, EDAR, EDARADD, EGF, GJB6, MAP3K7, NFKB1, NR2C2, SLC17A5, TNF, TRAF6, WNT10A
